Organism: Mus musculus
Source: MSigDB 2026.2.Mm, Mammalian Phenotype Ontology

Members (24):
- Fuz (fuzzy planar cell polarity protein)
- Gli2 (GLI-Kruppel family member GLI2)
- Disp1 (dispatched RND transporter family member 1)
- Pax9 (paired box 9)
- Ostm1 (osteopetrosis associated transmembrane protein 1)
- Edar (ectodysplasin-A receptor)
- Traf6 (TNF receptor-associated factor 6)
- Acvr2a (activin receptor IIA)
- Msx1 (msh homeobox 1)
- Tnfrsf11a (tumor necrosis factor receptor superfamily, member 11a, NFKB activator)
- Lef1 (lymphoid enhancer binding factor 1)
- Csf1 (colony stimulating factor 1 (macrophage))
- Tbx1 (T-box 1)
- Morc2a (microrchidia 2A)
- Eda (ectodysplasin-A)
- B9d2 (B9 protein domain 2)
- Nfic (nuclear factor I/C)
- Cdon (cell adhesion associated, oncogene regulated)
- Satb2 (special AT-rich sequence binding protein 2)
- Src (src proto-oncogene, non-receptor tyrosine kinase)
- Bmp7 (bone morphogenetic protein 7)
- Vegfa (vascular endothelial growth factor A)
- Inhba (inhibin beta-A)
- Fst (follistatin)

Gene set: MP_DECREASED_INCISOR_NUMBER
reduction in the number of the long teeth, normally consisting of two pairs, top and bottom, that are the most anterior and prominent in the jaw
Exact source: MP:0030609
